mitochondrial complex II deficiency pathway
Rattus norvegicus, Rat Genome Database Pathway Ontology annotations

A condition resulting from alterations in the electron transport chain metabolic pathway involving the succinate dehydrogenase complex II.

Identifier: PW:0001814
Synonyms: isolated mitochondrial respiratory chain complex II deficiency pathway; isolated succinate-coenzyme Q reductase deficiency pathway; isolated succinate-CoQ reductase deficiency pathway; isolated succinate-ubiquinone reductase deficiency pathway
Parent terms: is a mitochondrial disease pathway
Evidence codes: ISO sequence orthology

Genes annotated directly: ISO from SMPDB (21):
Aco2, Cs, Dlat, Dld, Dlst, Fh, Idh3a, Idh3b, Idh3g, Mdh2, Mpc1, Ogdh, Pc, Pdha1, Pdhb, Sdha, Sdhb, Sdhc, Sdhd, Suclg1, Suclg2
